# Spondyloepimetaphyseal dysplasia, PAPSS2 type

Organism: Homo sapiens
Source: Orphanet rare diseases and associated genes

A rare spondyloepimetaphyseal dysplasia characterized by disproportionate short stature associated with variable manifestations, including short lower limbs, genu varum, genu valgum, mild brachydactyly, spinal deformity, such as kyphoscoliosis, abnormal gait, enlarged knee and ankle joints, patella dislocations, limited flexion in the metacarpophalangeal joints, precocious osteoarthropathy, stiffness, and pain.

Associated genes (1):
- PAPSS2 (3'-phosphoadenosine 5'-phosphosulfate synthase 2): disease-causing germline mutation(s), PMID:9771708

Identifier: ORPHA:93282
Parent terms: is a Spondyloepiphyseal dysplasia and spondyloepimetaphyseal dysplasia; is a Sulfation-related bone disorder
